Organism: Mus musculus
Source: miEAA, GO Annotations indirect mature

microRNAs (45):
- mmu-miR-342-3p
- mmu-miR-329-3p
- mmu-miR-466k
- mmu-miR-3089-5p
- mmu-miR-466g
- mmu-miR-532-5p
- mmu-miR-1187
- mmu-miR-466i-5p
- mmu-miR-5135
- mmu-miR-511-3p
- mmu-miR-466i-3p
- mmu-miR-709
- mmu-miR-3473c
- mmu-miR-804
- mmu-miR-149-5p
- mmu-miR-326-3p
- mmu-miR-1933-5p
- mmu-miR-330-5p
- mmu-miR-362-3p
- mmu-miR-599
- mmu-miR-15a-5p
- mmu-miR-1199-5p
- mmu-miR-7b-5p
- mmu-miR-665-3p
- mmu-miR-511-5p
- mmu-miR-1954
- mmu-miR-466l-5p
- mmu-miR-706
- mmu-miR-340-5p
- mmu-miR-466d-5p
- mmu-miR-433-3p
- mmu-miR-1896
- mmu-miR-335-3p
- mmu-miR-1970
- mmu-miR-298-5p
- mmu-miR-466a-5p
- mmu-miR-692
- mmu-miR-377-3p
- mmu-miR-466p-5p
- mmu-miR-1195
- mmu-miR-1198-5p
- mmu-miR-466e-5p
- mmu-miR-466f-3p
- mmu-miR-26a-5p
- mmu-let-7b-5p

microRNA set: SAGA complex (GO:0000124)
